histone H3K4 methyltransferase activity
Drosophila melanogaster, Gene Ontology annotations

Catalysis of the reaction: S-adenosyl-L-methionine + histone H3 L-lysine (position 4) = S-adenosyl-L-homocysteine + histone H3 N6-methyl-L-lysine (position 4). This reaction is the addition of up to three methyl groups to the lysine residue at position 4 of the histone H3 protein.

Identifier: GO:0042800
Synonyms: histone H3 lysine 4-specific methyltransferase activity; histone H3K4 methylase activity; histone lysine N-methyltransferase activity (H3-K4 specific); histone methylase activity (H3-K4 specific); histone methyltransferase activity (H3-K4 specific); histone-H3K4 methyltransferase activity
Parent terms: is a protein-lysine N-methyltransferase activity; is a histone H3 methyltransferase activity
Child terms with annotated genes: histone H3K4 monomethyltransferase activity (2); histone H3K4 dimethyltransferase activity (3); histone H3K4 trimethyltransferase activity (3)
Aspect: molecular function
Evidence codes: IBA biological aspect of ancestor; IDA direct assay; IEA electronic annotation; IMP mutant phenotype; ISS sequence or structural similarity; NAS non-traceable author statement

Genes annotated directly (5):
- ash1 (absent, small, or homeotic discs 1): enables, IDA PMID:13679578; IMP PMID:13679578; IBA; IEA
- CG33230 (uncharacterized protein): enables, IBA
- Set1 (SET domain containing 1): enables, IMP PMID:22048023; IEA; IBA
- trr (trithorax-related): enables, IDA PMID:14603321; IMP PMID:28967912; IEA
- trx (trithorax): enables, IDA PMID:14979030; IEA; IBA

Genes annotated directly: enables, ISS (4):
- Smyd4-2 (SET and MYND domain containing, class 4, member 2)
- Smyd4-3 (SET and MYND domain containing, class 4, member 3)
- Smyd4-1 (SET and MYND domain containing, class 4, member 1)
- Smyd4-4 (SET and MYND domain containing, class 4, member 4)

Complexes and other annotated entities (4):
- COMPASS complex: enables, IDA PMID:21694722
- Histone-lysine N-methyltransferase TRX complex: enables, NAS PMID:21875999
- Histone-lysine N-methyltransferase/demethylase TRR complex: enables, NAS PMID:23166019
- Trithorax acetylation complex 1: enables, IDA PMID:14979030

Further genes annotated to more specific terms (2):
- Lpt (Lost PHDs of trr)
- Set2 (SET domain containing 2)
